# FRS-mediated FGFR1 Signaling R-HSA-5654693

Organism: Homo sapiens
Source: Enrichr library Reactome 2022
Set type: genes taking part in a curated pathway
Resource: https://reactome.org/download-data

Genes (22):
- FGF1 (fibroblast growth factor 1)
- FGF10 (fibroblast growth factor 10)
- FGF13 (fibroblast growth factor 13)
- FGF17 (fibroblast growth factor 17)
- FGF20 (fibroblast growth factor 20)
- FGF22 (fibroblast growth factor 22)
- FGF23 (fibroblast growth factor 23)
- FGF3 (fibroblast growth factor 3)
- FGF4 (fibroblast growth factor 4)
- FGF5 (fibroblast growth factor 5)
- FGF6 (fibroblast growth factor 6)
- FGF8 (fibroblast growth factor 8)
- FGF9 (fibroblast growth factor 9)
- FGFR1 (fibroblast growth factor receptor 1)
- FRS2 (fibroblast growth factor receptor substrate 2)
- FRS3 (fibroblast growth factor receptor substrate 3)
- GRB2 (growth factor receptor bound protein 2)
- HRAS (HRas proto-oncogene, GTPase)
- KL (klotho)
- NRAS (NRAS proto-oncogene, GTPase)
- PTPN11 (protein tyrosine phosphatase non-receptor type 11)
- SOS1 (SOS Ras/Rac guanine nucleotide exchange factor 1)
